Organism: Rattus norvegicus
Source: Gene Ontology annotations
Aspect: molecular function
Evidence codes: IBA biological aspect of ancestor; IDA direct assay; IEA electronic annotation; ISO sequence orthology

Genes annotated directly (1):
- Hdc: enables, IDA PMID:12204113; IDA PMID:14622303; IDA PMID:4449071; IDA PMID:5898; 5 more

GO term: histidine decarboxylase activity
Catalysis of the reaction: L-histidine = histamine + CO2.
Identifier: GO:0004398
Parent terms: is a carboxy-lyase activity
